# convergent extension

Organism: Homo sapiens
Source: Harmonizome dataset GO Biological Process Annotations 2015
Set type: biological process

The morphogenetic process in which an epithelium narrows along one axis and lengthens in a perpendicular axis. (Gene Ontology, GO_0060026)

Genes (13):
- DVL1 (dishevelled segment polarity protein 1)
- DVL2 (dishevelled segment polarity protein 2)
- FRZB (frizzled related protein)
- LRP6 (LDL receptor related protein 6)
- MKKS (MKKS centrosomal shuttling protein)
- NPHP3 (nephrocystin 3)
- PTK7 (protein tyrosine kinase 7 (inactive))
- SFRP1 (secreted frizzled related protein 1)
- SFRP2 (secreted frizzled related protein 2)
- SFRP5 (secreted frizzled related protein 5)
- TRIM28 (tripartite motif containing 28)
- VANGL2 (VANGL planar cell polarity protein 2)
- WNT5A (Wnt family member 5A)

Link: http://amigo.geneontology.org/amigo/term/GO:0060026
